Organism: Schizosaccharomyces pombe
Source: Gene Ontology annotations
Aspect: biological process
Evidence codes: IBA biological aspect of ancestor; IEA electronic annotation

Genes annotated directly (4):
- met17 (homocysteine synthase Met17): involved in, IEA
- SPOM_SPAC23A1.14C (cystathionine gamma-synthase-like protein): involved in, IEA; IBA
- cbl1 (cystathionine beta-lyase): involved in, IEA; IBA
- met3 (cystathionine gamma-synthase): involved in, IEA; IBA

GO term: transsulfuration
The interconversion of homocysteine and cysteine via cystathionine. In contrast with enteric bacteria and mammals, Saccharomyces cerevisiae has two transsulfuration pathways employing two separate sets of enzymes.
Identifier: GO:0019346
Synonyms: transsulphuration
Parent terms: is a homocysteine metabolic process; is a proteinogenic amino acid metabolic process
